Gene set: Abnormal Humerus Morphology (MP:0005296)
Species: Mus musculus
Database: Enrichr library KOMP2 Mouse Phenotypes 2022
Set type: genes associated with a phenotype
Resource: https://www.mousephenotype.org/

Genes (15):
- Runx2 (runt related transcription factor 2)
- Cibar1 (CBY1 interacting BAR domain containing 1)
- Fbf1 (Fas binding factor 1)
- Timp1 (tissue inhibitor of metalloproteinase 1)
- Duoxa2 (dual oxidase maturation factor 2)
- Lrrk1 (leucine-rich repeat kinase 1)
- Col9a2 (collagen, type IX, alpha 2)
- Cpap (centrosome assembly and centriole elongation protein)
- Tent5a (terminal nucleotidyltransferase 5A)
- Cyp27b1 (cytochrome P450, family 27, subfamily b, polypeptide 1)
- Fbn2 (fibrillin 2)
- Dusp3 (dual specificity phosphatase 3 (vaccinia virus phosphatase VH1-related))
- Sparc (secreted acidic cysteine rich glycoprotein)
- Sik3 (SIK family kinase 3)
- Tram2 (translocating chain-associating membrane protein 2)
